# positive regulation of necroptotic process

Organism: Gallus gallus
Source: Gene Ontology annotations
Aspect: biological process
Evidence codes: IEA electronic annotation; ISS sequence or structural similarity

Any process that increases the rate, frequency or extent of a necroptotic process, a necrotic cell death process that results from the activation of endogenous cellular processes, such as signaling involving death domain receptors or Toll-like receptors.

Genes annotated directly (1):
- CASP6 (caspase 6): involved in, ISS; IEA

Identifier: GO:0060545
Parent terms: is a regulation of necroptotic process; is a positive regulation of programmed necrotic cell death
Regulates: positively regulates necroptotic process
